# Myeloproliferative Disorders

Organism: Homo sapiens
Source: Harmonizome dataset HuGE Navigator Gene-Phenotype Associations
Set type: phenotype
Association: gene-phenotype associations by automated GWAS curation
Measurement: genetic association by text-mining

Genes (48):
CBLB, F2, SOCS3, GATA1, TP53, DNMT3A, TET3, SOCS1, JAK1, MTHFR, CEBPA, SOCS2, TERT, F5, SLC14A1, ARG2, FLT3, HFE, PTPN11, TET2, TCF12, SRSF2, CBL, CALR, MIR662,
ASXL1, SLC14A2, IDH2, BARD1, JAK2, NF1, SUZ12, EZH2, DAP3, SETBP1, TET1, CBLC, SCRIB, MPL, SF3B1, EPOR, POLG, NRAS, IDH1, NPM1, RUNX1, FAT4, TFRC
